ABalaapp
Caenorhabditis elegans, WormBase anatomy annotations

embryonic cell

Identifier: WBbt:0006553
Parent terms: is a embryonic cell

Genes expressed here (6):
- ceh-37 (Homeobox domain-containing protein;Homeobox protein ceh-37): WBPaper00046864
- cnd-1 (Neurogenic differentiation factor 1): WBPaper00040986; WBPaper00031983
- egl-18 (Putative transcription factor egl-18): WBPaper00004833
- elt-6 (Transcription factor elt-6): WBPaper00040986; WBPaper00004833
- hcp-3 (Histone H3-like centromeric protein hcp-3): uncertain, WBPaper00005281
- hlh-2 (Helix-loop-helix protein hlh-2): WBPaper00002826

Genes expressed here: WBPaper00040986 (29):
aptf-4, attf-2, ceh-21, ceh-32, die-1, dsl-1, eef-1A.1, egl-27, F16B12.6, fkh-4, hmg-1.2, hnd-1, isw-1, lin-13, lsy-27, mep-1, mml-1, myrf-2, nfyb-1, pes-1, pha-4, R144.3, ref-1, sdz-28, sma-9,
swsn-7, T22C8.3, tbx-11, ZK185.1
